retrograde trans-synaptic signaling by nitric oxide, modulating synaptic transmission
Canis lupus familiaris, Gene Ontology annotations

Modulation of synaptic transmission by cell-cell signaling from postsynapse to presynapse, across the synaptic cleft, mediated by nitric oxide.

Identifier: GO:0098925
Parent terms: is a retrograde trans-synaptic signaling by nitric oxide; is a trans-synaptic signaling by nitric oxide, modulating synaptic transmission
Aspect: biological process
Evidence codes: IEA electronic annotation

Genes annotated directly (1):
- GUCY1A1 (guanylate cyclase 1 soluble subunit alpha 1): involved in, IEA
